Organism: Homo sapiens
Source: Enrichr library PFOCR Pathways 2023
Set type: genes read from a pathway figure of a published paper
Resource: https://pfocr.wikipathways.org/

Genes (9):
- BMPR2 (bone morphogenetic protein receptor type 2)
- FST (follistatin)
- IFNG (interferon gamma)
- LTBP1 (latent transforming growth factor beta binding protein 1)
- NODAL (nodal growth differentiation factor)
- PITX2 (paired like homeodomain 2)
- SMAD4 (SMAD family member 4)
- SMAD6 (SMAD family member 6)
- SMAD7 (SMAD family member 7)

Gene set: PMC3538588 F8
Study: PMC3538588
